Glomus Tumor
Homo sapiens, DisGeNET, all sources

UMLS: C0017653
Class: Neoplastic Process

Score below 0.1, mostly text-mined (18):
- NF1 (neurofibromin 1)
- NOTCH1 (notch receptor 1)
- MIR143 (microRNA 143)
- BRAF (B-Raf proto-oncogene, serine/threonine kinase)
- CDKN2A (cyclin dependent kinase inhibitor 2A)
- KRAS (KRas proto-oncogene, GTPase)
- MYO1B (myosin IB)
- NOTCH2 (notch receptor 2)
- NOTCH3 (notch receptor 3)
- PDGFRB (platelet derived growth factor receptor beta)
- RET (ret proto-oncogene)
- SDHB (succinate dehydrogenase complex iron sulfur subunit B)
- SDHD (succinate dehydrogenase complex subunit D)
- SMTN (smoothelin)
- TLE1 (TLE family member 1, transcriptional corepressor)
- TP53 (tumor protein p53)
- WASF1 (WASP family member 1)
- CRTAC1 (cartilage acidic protein 1)
